ZNF596 (zinc finger protein 596)
Homo sapiens, ChEA3 tissue library, hematopoietic

Content: genes co-expressed with the factor in samples of this tissue

Co-expressed genes (300):
PYDC2, NDUFB1P2, RP11-715J22.1, HLCS, PGAM4P1, RP11-32B5.1, RP11-15B24.5, CACYBPP1, RRM1, RP11-694I15.7, FAM86MP, HSD3BP2, CACNB4, RP11-787P24.2, MIEF2, RPL18P10, RP11-435I10.5, SERPINE3, RP11-142L4.3, NDUFA5P10, CFAP70, ATE1, ARMH2, CAMKV, CEP104,
RP1-179P9.3, RP11-89K10.2, ICE2, RP11-136C24.1, RPL31P56, FOLH1B, TAS2R46, SNX6P1, KLRF2, RP3-382I10.7, YWHAZP4, MRAP, DERL2, STAG1, GLYATL1P1, KYAT3, AK3P5, C22orf15, CRYBA1, RP11-410C4.2, PDE4D, ZNF678, AL022345.10, RP11-178A10.3, CRYGS,
Z95114.7, FBXL2, PARG, COX6CP1, DDX20, HERC6, RPL5P32, RP11-508N22.6, RP11-119F7.3, HMGB1P27, GTF2H2C, AC006994.1, SLC9B1P4, ZNF251, AC097711.1, CDRT4, MTCO3P23, MTCO3P17, SPAG17, GRIP1, TUBB8P3, RP11-810D13.1, NTN5, EEF1B2P8, OR1J1,
AC007253.1, MTCO3P20, CLEC2A, WDR37, RP11-462D18.2, WASHC5, RP11-226E21.4, HCRTR1, RAD21L1, AC136352.3, MS4A18, RP11-330L19.1, GTF2IP5, SLC25A5P7, TRIM37, RP1-145M24.1, AC007790.4, MTCO2P27, RP11-1021O19.2, MAGOH3P, USP49, RSBN1L, PTCD3, ZNF33A, TLK1,
RP11-824M15.3, CCP110, RP11-1008M1.1, ZNF562, UMAD1, TEDDM1, CNOT4, TSPAN14, KLF7, RP11-678B3.1, C19orf44, METTL2A, RXYLT1, JAM3, YTHDF1P1, ZNF230, FAM161A, ZSCAN26, GLB1L3, NPC1, WNT4, CNOT7P1, USP32, FABP5P11, RP11-740N7.4,
PRAMEF17, PAEP, RHBDL3, ETFBKMT, SLC30A2, UBE2Q2P2, HMGB1P41, TAC4, AC004158.1, GPALPP1, HTR5A, RP11-460E7.8, MOGAT3, ST7L, MAS1, NLRP8, VTA1, ZBED1, ARHGDIG, WDR83, WDR53, FAM32BP, RAD51, AASDHPPT, AKR1C6P,
CCBE1, ABCG5, PDLIM1P4, GPR180, IQANK1, RPL34P21, AC145212.2, HOGA1, CYP21A2, RP4-725G10.4, RPL23AP8, ZMYM2, RPL12P37, ZNF839P1, FBXW10, ABHD3, DCLRE1CP1, TNFSF4, AC013474.4, IQCK, RANP8, TCF23, NUP133, LPCAT4, CA5A,
CHST6, NHEJ1, EFCAB12, TSEN2, ATP1B4, RERG, ANXA13, RPL21P127, RP11-453N18.1, RP5-1174J21.2, VRK2, TIPIN, PRKN, NAA20, MCOLN3, GINS2, ZBTB8A, RP11-526D8.7, SETD2, CLASP1, GREB1, OR8S1, ANKRD34C, PGGT1B, ARF4P1,
LRRC74B, RPL5P10, CFAP74, HCAR1, NRDE2, ADIPOR1P2, XKR4, EYS, RP11-525G12.1, DCLRE1C, FBXO27, TDRD3, CYP4F30P, RPS6P20, MELK, PTGR2, ADNP, ONECUT3, HSPE1P6, RPL39P34, MKRN3, HNRNPKP4, RP11-190G13.4, ACBD7, KCNC2,
TMEM130, FANCM, TNFSF14, SNTG1, PSME3IP1, NALF1, PTK6, TP53AIP1, LINC00431, CNPY4, MOK, CR848007.5, GGT6, ANGPT4, SLC6A4, MTND5P19, ZCCHC8, TWF1P1, SSX5, TFAP4, GPR155, NOS2P3, TACC2, CYP4F8, SVOP,
HNRNPA1P19, CCDC27, H2AZP1, HMCN2, WBP2NL, CR769776.3, CD200, CLIC6, ZNF124, ACOXL, ZIM3, ARHGAP18, SLC7A14, CTRC, AC073065.3, RPL23AP53, LY6G6C, TUNAR, ADAM29, TSLIG3C, TMEM239, CTC-281F24.3, CCDC28A-AS1, GPC2, ZNF726,
NPFFR1, MAPK8IP2, E2F3P2, YWHAQP5, RNF222, CTD-2026D20.3, AC005176.2, USHBP1, RP11-492D6.3, RP11-507K13.6, ASPG, TTPA, RP11-64D22.1, ADRA1A, RP1-34L19.1, HAP1, RPLP0P2, A1BG, HES2, RP11-290L7.5, ZFP14, RP11-307O1.1, SRGAP3, MIER3, ATP6V0D2
